autosomal recessive dilated cardiomyopathy 2M
Homo sapiens, Rat Genome Database disease ontology annotations

A dilated cardiomyopathy that has material basis in homozygous or compound heterozygous mutation in the NEXN gene on chromosome 1p31.1.

Identifier: DOID:0061417
Synonyms: CARDIOMYOPATHY, DILATED, 2M; Cardiomyopathy, dilated, 2M, autosomal recessive; CMD2M; dilated cardiomyopathy 2M
Parent terms: is a autosomal recessive disease; is a dilated cardiomyopathy
Evidence codes: IAGP association of genotype and phenotype

Genes annotated directly (1):
- NEXN (nexilin F-actin binding protein): IAGP from OMIM
